PD148575
Homo sapiens, Probes & Drugs

Targets (11):
- ALDH1A1 (aldehyde dehydrogenase 1 family member A1): biochemical pActivity 4.4
- FFP: biochemical pActivity 4.85
- SMN1 (survival of motor neuron 1, telomeric): biochemical pActivity 5.4
- TP53 (tumor protein p53): biochemical pActivity 5.8
- RAB9A (RAB9A, member RAS oncogene family): biochemical pActivity 6.3
- KDM4E (lysine demethylase 4E): biochemical pActivity 4.6
- HPGD (15-hydroxyprostaglandin dehydrogenase): biochemical pActivity 4.5
- NPC1 (NPC intracellular cholesterol transporter 1): biochemical pActivity 6.25
- HSD17B10 (hydroxysteroid 17-beta dehydrogenase 10): biochemical pActivity 4.4
- MAPK1 (mitogen-activated protein kinase 1): biochemical pActivity 5.3
- AMPC: biochemical pActivity 4.5
